pyridoxal phosphate binding
Candida albicans SC5314, Gene Ontology annotations

Binding to pyridoxal 5' phosphate, 3-hydroxy-5-(hydroxymethyl)-2-methyl4-pyridine carboxaldehyde 5' phosphate, the biologically active form of vitamin B6.

Identifier: GO:0030170
Parent terms: is a anion binding; is a vitamin B6 binding
Aspect: molecular function
Evidence codes: IBA biological aspect of ancestor; IEA electronic annotation

Genes annotated directly (2):
- CAALFM_C107510WA (uncharacterized protein): enables, IBA
- SER1 (O-phospho-L-serine:2-oxoglutarate transaminase): enables, IBA

Genes annotated directly: enables, IEA (30):
BNA31 ARO8 ARG8 CAALFM_C300640WA CAALFM_CR08000CA MET15 AAT1 AAT21 CAALFM_C108490WA BNA32 GPH1 LCB2 ILV1 THR4 CAALFM_C303680WA AAT22 HIS5 CHA1 CAR2 BIO3 CAALFM_CR00130CA HEM1 ARO9 STR2 GAD1
CAALFM_C600210WA CAALFM_CR08640CA BIO32 CAALFM_C306280WA CAALFM_C704210CA

Genes annotated directly: enables, IEA; IBA (7):
- UGA11 (Uga11p)
- CYS3 (cystathionine gamma-lyase)
- CAALFM_C200390CA (cystathionine beta-lyase)
- SHM1 (glycine hydroxymethyltransferase)
- UGA1 (4-aminobutyrate transaminase)
- CAALFM_CR09010CA (putative cystathionine beta-lyase)
- SHM2 (glycine hydroxymethyltransferase)
